Compounds and their targets, DGIdb
Organism: Homo sapiens

PMID27109571-Compound-15: FABP4 (TTD); FABP5 (TTD)
PMID27109571-Compound-16: FABP4 (TTD); FABP5 (TTD)
PMID27109571-Compound-19: FABP4 (TTD); FABP5 (TTD)
PMID27109571-Compound-30: FABP4 (TTD); FABP5 (TTD)
PMID27109571-Compound-13: FABP4 (TTD); FABP5 (TTD)
PMID27109571-Compound-14: FABP4 (TTD); FABP5 (TTD)
PMID27109571-Compound-17: FABP4 (TTD); FABP5 (TTD)
PMID27109571-Compound-20: FABP4 (TTD); FABP5 (TTD)
PMID27109571-Compound-24: FABP4 (TTD); FABP5 (TTD)
PMID27109571-Compound-25: FABP4 (TTD); FABP5 (TTD)
PMID27109571-Compound-21: FABP4 (TTD); FABP5 (TTD)
HM50316: FABP4 (inhibitor; GuideToPharmacology)
PMID27109571-Compound-22: FABP5 (TTD); FABP4 (TTD)
COMPOUND 13 [PMID: 17502136]: FABP5 (inhibitor; GuideToPharmacology); FABP4 (inhibitor; GuideToPharmacology); FABP3 (inhibitor; GuideToPharmacology)
BIBH 1: FAP (TTD)
F19 131I: FAP (binder; ChEMBL)
SIBROTUZUMAB: FAP (binder; ChEMBL)
SIMLUKAFUSP ALFA: FAP (binder; ChEMBL, TTD); IL2RG (binder; ChEMBL); IL2RB (binder; ChEMBL)
ADENOVIRUS 5-CD40 LIGAND: FAS (NCI)
EDELFOSINE: FAS (NCI)
OFRANERGENE OBADENOVEC: FAS (TTD)
APO-010: FAS (TTD)
DE-098: FAS (TTD)
ARG098: FAS (TdgClinicalTrial)
RECOMBINANT TUMOR NECROSIS FACTOR-BETA: FASLG (NCI); CCL17 (NCI)
ASUNERCEPT: FASLG (binder; ChEMBL, TdgClinicalTrial); FAS (TTD)
GNF-PF-2133: FASN (DTC)
LORGLUMIDE SODIUM: FASN (DTC)
GNF-PF-2262: FASN (DTC)
CNQX DISODIUM: FASN (DTC); KDM4A (DTC); APEX1 (DTC)
PRETOMANID: FASN (TTD)
CERULENIN: FASN (TTD)
FAS1: FASN (TTD)
FSA2: FASN (TTD)
DENIFANSTAT: FASN (TTD)
GT 389-255: FASN (TdgClinicalTrial); PNLIP (TdgClinicalTrial); LIPF (TdgClinicalTrial)
GSK2194069: FASN (inhibitor; GuideToPharmacology)
MANAGLINAT DIALANETIL: FBP1 (TTD)
MB-07803: FBP2 (TdgClinicalTrial); FBP1 (TTD, TdgClinicalTrial)
MRK-003: FBXW7 (JAX-CKB)
